Organism: Homo sapiens
Source: Enrichr library Rummagene signatures
Set type: gene sets mined from supplementary tables of open-access papers
Resource: https://rummagene.com/

Labelled down (65):
AP1S2 TAF9 ALDOB PPEF1 STXBP5 KPNA7 LSM14B CDC50A VAT1L DAB2 NAGLU PPM1H TMLHE AKR1D1 PRXL2A KLF9 SYNGR3 MTFR2 OSBPL1A ATP8A2 ARHGAP12 SYNJ2BP YBX3 CD47 SH3GLB2
SCCPDH AQP3 LNPK TXN2 TDRKH BPGM OARD1 CRYM NGFR TPD52 OGDHL ELMOD1 WDR59 TPTE2 DHRS11 KDM5A ANO1 HVCN1 WIF1 TLK2 ZP2 FABP3 ENPP4 SYPL1 HEMGN
NIT1 ATPAF2 CD9 SNX1 VLDLR SNX5 EPCAM SH3TC1 ARHGAP24 FOLR1 RAB32 PTTG1IP PGM2L1 PDCD4 TPTE

Gene list: PMC7367319-12864 2020 6855 MOESM3 ESM.xlsx-down-Gene Name
Study: PMC7367319
